Organism: Homo sapiens
Source: Human Phenotype Ontology gene annotations

Genes with this phenotype in their diseases (5):
- DKK1 (dickkopf Wnt signaling pathway inhibitor 1): Arnold-Chiari malformation type I (ORPHA:268882, occasional)
- ZBTB20 (zinc finger and BTB domain containing 20): Primrose syndrome (OMIM:259050)
- COL1A1 (collagen type I alpha 1 chain): osteogenesis imperfecta type 3 (OMIM:259420)
- COL1A2 (collagen type I alpha 2 chain): osteogenesis imperfecta type 3 (OMIM:259420)
- NOTCH2 (notch receptor 2): acroosteolysis dominant type (OMIM:102500, 5/9)

Phenotype: Basilar impression
Abnormal elevation of the floor of the posterior fossa including occipital condyles and foramen magnum.
Identifier: HP:0005758
Parent terms: is a Abnormal posterior cranial fossa morphology
